Organism: Homo sapiens
Source: Harmonizome
curated annotations of genes with biological processes

## regulation of protein geranylgeranylation
Any process that modulates the frequency, rate or extent of protein geranylgeranylation. (Gene Ontology, GO_2000539)
Genes: MUSK

## regulation of phosphatidylserine metabolic process
Genes: MFSD2A

## positive regulation of glycogen catabolic process
Any process that activates or increases the frequency, rate or extent of the chemical reactions and pathways resulting in the breakdown of glycogen. (Gene Ontology, GO_0045819)
Genes: PHKG2

## diterpenoid catabolic process
The chemical reactions and pathways resulting in the breakdown of diterpenoid compounds, terpenoids with four isoprene units. (Gene Ontology, GO_0016103)
Genes: CYP26A1, CYP26B1, CYP26C1, CYP2W1

## cell proliferation involved in mesonephros development
The multiplication or reproduction of cells, resulting in the expansion of the population in the mesonephros. (Gene Ontology, GO_0061209)
Genes: BMP2, GPC3

## response to linoleic acid
Any process that results in a change in state or activity of a cell or an organism (in terms of movement, secretion, enzyme production, gene expression, etc.) as a result of a linoleic acid stimulus. (Gene Ontology, GO_0070543)
Genes: CD36

## lens fiber cell apoptotic process
Any apoptotic process in a lens fiber cell. Lens fiber cells are elongated, tightly packed cells that make up the bulk of the mature lens in a camera-type eye. (Gene Ontology, GO_1990086)
Genes: SIX3

## telencephalon cell migration
The orderly movement of a cell from one site to another at least one of which is located in the telencephalon. (Gene Ontology, GO_0022029)
Genes: EFHC1, FGF13, FOXB1, HTR6, LRRK2, PEX13

## skeletal muscle cell proliferation
The multiplication or reproduction of skeletal muscle cells, resulting in the expansion of a cell population. (Gene Ontology, GO_0014856)
Genes: MEGF10

## regulation of amniotic stem cell differentiation
Any process that modulates the frequency, rate or extent of amniotic stem cell differentiation. (Gene Ontology, GO_2000797)
Genes: REST

## response to heparin
Any process that results in a change in state or activity of a cell or an organism (in terms of movement, secretion, enzyme production, gene expression, etc.) as a result of a heparin stimulus. (Gene Ontology, GO_0071503)
Genes: AOC1, EGR1, GPIHBP1, SFRP1, SLIT2, SOX9

## Golgi vesicle docking
The initial attachment of a Golgi transport vesicle membrane to a target membrane, mediated by proteins protruding from the membrane of the Golgi vesicle and the target membrane. (Gene Ontology, GO_0048211)
Genes: USO1

## deoxyribonucleoside monophosphate catabolic process
The chemical reactions and pathways resulting in the breakdown of a deoxyribonucleoside monophosphate, a compound consisting of a nucleobase linked to a deoxyribose sugar esterified with phosphate on the sugar. (Gene Ontology, GO_0009159)
Genes: DNPH1

## dITP metabolic process
The chemical reactions and pathways involving dITP (deoxyinosine triphosphate (2'-deoxyinosine 5'-triphosphate). dITP is a deoxyinosine phosphate compound having a triphosphate group at the 5'-position. (Gene Ontology, GO_0035862)
Genes: NUDT16

## C-terminal protein methylation
The methylation of the C-terminal amino acid of a protein. (Gene Ontology, GO_0006481)
Genes: ICMT, LCMT1

## inosine metabolic process
The chemical reactions and pathways involving inosine, hypoxanthine riboside, a nucleoside found free but not in combination in nucleic acids except in the anticodons of some tRNAs. (Gene Ontology, GO_0046102)
Genes: ADA, MAPDA, PNP, SORD, TADA2A

## regulation of neuromuscular junction development
Genes: DCTN1, MUSK, MYCBP2, SLC18A3

## tRNA methylthiolation
The addition of a methylthioether group (-SCH3) to a nucleotide in a tRNA molecule. (Gene Ontology, GO_0035600)
Genes: CDKAL1

## protein K29-linked deubiquitination
A protein deubiquitination process in which a K29-linked ubiquitin chain, i.e. a polymer of ubiquitin formed by linkages between lysine residues at position 29 of the ubiquitin monomers, is removed from a protein. (Gene Ontology, GO_0035523)
Genes: OTUD6A, TNFAIP3, USP13, YOD1, ZRANB1

## positive regulation of pseudohyphal growth
Genes: SMARCB1

## RNA (guanine-N7)-methylation
The addition of a methyl group to the N7 atom in the base portion of a guanine nucleotide residue in an RNA molecule. (Gene Ontology, GO_0036265)
Genes: BUD23, METTL1, TRMT112, WDR4

## mannose metabolic process
The chemical reactions and pathways involving mannose, the aldohexose manno-hexose, the C-2 epimer of glucose. The D-(+)-form is widely distributed in mannans and hemicelluloses and is of major importance in the core oligosaccharide of N-linked oligosaccharides of glycoproteins. (Gene Ontology, GO_0006013)
Genes: HK1, PMM1, PMM2

## endothelin maturation
The process leading to the attainment of the full functional capacity of endothelin by conversion of Big-endothelin substrate into mature endothelin. (Gene Ontology, GO_0034959)
Genes: ECE1

## telomerase RNA stabilization
Genes: DHX36, DKC1, PARN, TNIP1

## establishment of neuroblast polarity
The specification and formation of the apicobasal polarity of a neuroblast cell, a progenitor of the central nervous system. (Gene Ontology, GO_0045200)
Genes: DOCK7, FGF13, RAB10

## regulation of T-helper 2 cell activation
Any process that modulates the frequency, rate or extent of T-helper 2 cell activation. (Gene Ontology, GO_2000569)
Genes: PRKCQ

## dUMP biosynthetic process
The chemical reactions and pathways resulting in the formation of dUMP, deoxyuridine monophosphate (2'-deoxyuridine 5'-phosphate). (Gene Ontology, GO_0006226)
Genes: DUT

## detection of lipopolysaccharide
The series of events in which a lipopolysaccharide stimulus is received by a cell and converted into a molecular signal. Lipopolysaccharide is a major component of the cell wall of gram-negative bacteria. (Gene Ontology, GO_0032497)
Genes: LY96, SCARB1, TLR4

## regulation of eye pigmentation
Any process that modulates the frequency, rate or extent of establishment of a pattern of pigment in the eye of an organism. (Gene Ontology, GO_0048073)
Genes: HPS4

## regulation of receptor catabolic process
Any process that modulates the frequency, rate or extent of receptor catabolic process. (Gene Ontology, GO_2000644)
Genes: DTX3L, ITCH, LAPTM5, MTMR2, PTPN1


Collection: GO Biological Process Annotations 2023
